# Inflammatory Neuropathy

Organism: Homo sapiens
Source: Harmonizome dataset DisGeNET Gene-Disease Associations
Set type: disease
Association: gene-disease associations curated from genetic association studies
Measurement: genetic association by data aggregation from genome-wide association and other genetic association studies

Genes (18):
- CD28 (CD28 molecule)
- CLDN5 (claudin 5)
- CNTN1 (contactin 1)
- CXCL10 (C-X-C motif chemokine ligand 10)
- CXCL8 (C-X-C motif chemokine ligand 8)
- EDN1 (endothelin 1)
- GJB1 (gap junction protein beta 1)
- IL10 (interleukin 10)
- IL6 (interleukin 6)
- MPZ (myelin protein zero)
- NCAM1 (neural cell adhesion molecule 1)
- NFASC (neurofascin)
- PMP22 (peripheral myelin protein 22)
- POSTN (periostin)
- RNMT (RNA guanine-7 methyltransferase)
- SH2D2A (SH2 domain containing 2A)
- SH3TC2 (SH3 domain and tetratricopeptide repeats 2)
- TNF (tumor necrosis factor)

Link: https://www.disgenet.org/browser/0/1/0/C0270933
